# Caspase Activation Via Extrinsic Apoptotic Signaling Pathway R-HSA-5357769

Organism: Homo sapiens
Source: Enrichr library Reactome 2022
Set type: genes taking part in a curated pathway
Resource: https://reactome.org/download-data

Genes (26):
APPL1, CASP3, CASP8, CASP9, CFLAR, DAPK1, DAPK2, DAPK3, DCC, FADD, FASLG, FASN, LY96, MAGED1, NDUFA2, RIPK1, TANK, TICAM1, TLR4, TMED7-TICAM2, TNFRSF10A, TNFRSF10B, TNFSF10, TRADD, UNC5A,
UNC5B
